response to corticosteroid (GO:0031960)
Homo sapiens, miEAA, GO Annotations indirect mature

microRNAs (2):
- hsa-miR-645
- hsa-miR-3119
